cardiac right ventricle formation
Gallus gallus, Gene Ontology annotations

The developmental process pertaining to the initial formation of a right cardiac ventricle from unspecified parts.

Identifier: GO:0003219
Parent terms: is a cardiac ventricle formation; part of cardiac right ventricle morphogenesis
Aspect: biological process
Evidence codes: IEA electronic annotation

Genes annotated directly (2):
- HAND2 (heart and neural crest derivatives expressed 2): involved in, IEA
- HAND1 (heart and neural crest derivatives expressed 1): involved in, IEA
